Organism: Homo sapiens
Source: Gene Ontology annotations
Aspect: biological process
Evidence codes: IBA biological aspect of ancestor; IEA electronic annotation; ISS sequence or structural similarity

Genes annotated directly (1):
- EVI2B (ecotropic viral integration site 2B): involved in, ISS; IBA; IEA

GO term: positive regulation of neutrophil differentiation
Any process that activates or increases the frequency, rate or extent of neutrophil differentiation.
Identifier: GO:0045660
Synonyms: up regulation of neutrophil differentiation; up-regulation of neutrophil differentiation; upregulation of neutrophil differentiation
Parent terms: is a positive regulation of granulocyte differentiation; is a regulation of neutrophil differentiation
Regulates: positively regulates neutrophil differentiation
